Drosophila algonquin: curated Gene Ontology annotations
Source: UniProt-GOA
Evidence codes: ISS sequence or structural similarity

mitochondrial inner membrane (cellular component, GO:0005743)
- mt:CoII (Cytochrome c oxidase subunit 2): located in, ISS

cytochrome-c oxidase activity (molecular function, GO:0004129)
- mt:CoII: enables, ISS
